Gene set: GOBP_NEGATIVE_REGULATION_OF_SMOOTH_MUSCLE_CONTRACTION
Species: Homo sapiens
Database: MSigDB 2026.2.Hs, GO biological process
Description: negative regulation of smooth muscle contraction
Exact source: GO:0045986

Members (11):
ADRA2A, ADRB3, CALCA, DOCK4, DOCK5, INS, MIR153-1, PRKG1, RGS2, SOD1, STUB1
